Organism: Saccharomyces cerevisiae
Source: YeastEnrichr library GO Biological Process 2018
Set type: genes annotated to a Gene Ontology biological process

Genes (57):
- GID10 (Gid10p)
- RPN5 (proteasome regulatory particle lid subunit RPN5)
- RAD6 (E2 ubiquitin-conjugating protein RAD6)
- MOT2 (CCR4-NOT core ubiquitin-protein ligase subunit MOT2)
- RKR1 (ubiquitin-protein ligase RKR1)
- PRE4 (proteasome core particle subunit beta 7)
- YIL001W (uncharacterized protein)
- SEM1 (proteasome regulatory particle lid subunit SEM1)
- CDC48 (AAA family ATPase CDC48)
- CDC31 (centrin)
- VID30 (glucose-induced degradation complex subunit VID30)
- SHP1 (protein phosphatase regulator SHP1)
- VID28 (glucose-induced degradation complex subunit VID28)
- PRE6 (proteasome core particle subunit alpha 4)
- RAD23 (Rad23p)
- GID8 (glucose-induced degradation complex subunit GID8)
- FYV10 (glucose-induced degradation complex subunit FYV10)
- UBX2 (Ubx2p)
- RMD5 (ubiquitin-protein ligase RMD5)
- RPN7 (proteasome regulatory particle lid subunit RPN7)
- UFD1 (polyubiquitin-binding protein UFD1)
- PRE7 (proteasome core particle subunit beta 6)
- BLM10 (proteasome activator BLM10)
- MDY2 (Mdy2p)
- VID24 (glucose-induced degradation complex subunit VID24)
- RPN1 (proteasome regulatory particle base subunit RPN1)
- PUP1 (proteasome core particle subunit beta 2)
- PUP3 (proteasome core particle subunit beta 3)
- RAD4 (Rad4p)
- PRE8 (proteasome core particle subunit alpha 2)
- RSP5 (NEDD4 family E3 ubiquitin-protein ligase)
- SSA1 (Hsp70 family ATPase SSA1)
- IPA1 (putative polyadenylation protein)
- RPN12 (proteasome regulatory particle lid subunit RPN12)
- UBP14 (ubiquitin-specific protease UBP14)
- PRE3 (proteasome core particle subunit beta 1)
- PRE9 (proteasome core particle subunit alpha 3)
- UBC8 (E2 ubiquitin-conjugating protein UBC8)
- DOA1 (Doa1p)
- GID7 (glucose-induced degradation complex subunit GID7)
- PRE1 (proteasome core particle subunit beta 4)
- PRE2 (proteasome core particle subunit beta 5)
- SCL1 (proteasome core particle subunit alpha 1)
- RPN8 (proteasome regulatory particle lid subunit RPN8)
- CDC34 (SCF E2 ubiquitin-protein ligase catalytic subunit CDC34)
- RPN2 (proteasome regulatory particle base subunit RPN2)
- RPN10 (proteasome regulatory particle base subunit RPN10)
- UBX5 (DNA protein crosslink repair co-factor UBX5)
- SSA2 (Hsp70 family chaperone SSA2)
- UBC1 (E2 ubiquitin-conjugating protein UBC1)
- NPL4 (nuclear protein localization protein 4)
- RPN11 (proteasome regulatory particle lid subunit RPN11)
- PRE5 (proteasome core particle subunit alpha 6)
- CUZ1 (Cuz1p)
- RPT6 (proteasome regulatory particle base subunit RPT6)
- PUP2 (proteasome core particle subunit alpha 5)
- PRE10 (proteasome core particle subunit alpha 7)

Set: proteasomal protein catabolic process (GO:0010498)
